Organism: Homo sapiens
Source: ChEA3 tissue library, lymphatic
Content: genes co-expressed with the factor in samples of this tissue

Co-expressed genes (300):
NAPSB, DUSP5P1, NPAS1, CCR10, SPIB, RP11-703I16.3, PNMA6A, CTA-714B7.4, RP11-578O24.2, BCAT2, CNTNAP1, AP000362.1, LHFPL3, GEN1, AC006987.4, SLC2A5, COX7BP1, RP1-228P16.1, ANKRD13B, PHF21B, NIBAN3, RRP9, NPM3, SNRPA, AC090945.1,
SLC25A19, NME1, PKN3, E2F1, POU3F3, POLD1, SAMD7, FOXG1, PRDM15, BAX, PDCD5, AEN, MYEOV, CCDC73, DLL3, PIF1, TLX2, CORO1B, KCNC3, NAPSA, ERCC2, GRAMD4P2, IZUMO4, EED, PNLIP,
BIK, IGHV3-41, GRAMD4P4, RP11-768G7.1, SGPP1, TNFRSF13B, AP002414.1, RP11-379K17.9, BLNK, BMPR1AP2, NOC2L, ZNF511, PLPP4, DLAT, BNIP3P3, PDCL2, PPP4R4, RUVBL1, RP11-30H9.1, RP11-566K19.5, SHISA3, RUMY4, ERH, DSCR8, HOXD12,
ZNF367, RP11-810K23.7, HLA-DPA3, AL589743.1, MARCHF4, CEP55, WDR4, SH2D5, RP11-240G22.1, DQX1, IGKV1D-39, PFKP, ALYREF, RP11-393B14.2, BZW2, MINDY4, APLN, POLR3G, SLBP, EBI3, BBC3, RCCD1, HMGA1, DHX33, AC006987.6,
CCDC182, FEV, VOPP1, FKBP1A, MMP1, PLEKHG7, RUVBL2, FKBP3, ICAM5, CLECL1, ZDHHC13, LRRC38, CDC25A, MCOLN2, UBE2S, MSGN1, TNFSF18, RP11-673C5.1, WIF1, MAPK12, IL19, IGLJ1, KLHL6, ERVV-1, CRYM,
NT5DC2, PPP1R14B, RP11-341D18.5, RASSF6, BMPR1AP1, CTSZ, AP2S1, CYP4F60P, KISS1, ESM1, BCL2A1, PSMD4P1, PLA2G2D, CAD, CXADRP3, DNAJC2, PDPN, ATAD3A, TALDO1, RP11-356M20.1, RAB3B, RP13-685P2.7, NUDT1, MRGPRX3, TIMM8B,
HOMER2P1, ANKRD63, SLC6A21P, TKT, SLC38A5, COL13A1, FAM53A, IL12A, IGHV3-15, SPINDOC, FAM78B, RP11-578F21.10, PRPF19, TOR3A, RP11-79D8.2, SNAP23P1, CCDC137, NCBP2, RP11-554D14.2, GAL, RUMY2, PGF, PFDN6, TXNRD1, RP11-379K17.2,
GPR160, TTC41P, LSM2, AL162151.3, CPT1B, CD109, TMPRSS6, KCTD8, SNRPC, H2AX, CXXC4, TOMM5, RUMY1, TRIP13, GALR3, ZNF580, RP11-203P23.2, TFPI2, DNASE1L1, PRELID3BP11, CENPH, PFAS, CHEK1, CCHCR1, ZIC2,
NHP2, PNMA5, HES2, U2AF2, FJX1, H2AB1, LDHAL6DP, HOXA11, IGKV1D-12, RP11-381E24.4, MRTO4, BOP1, PCDHA8, EPOP, LRFN4, BCKDHB, TMBIM7P, TRIM64B, HESX1, IFNWP19, MTX2, DCUN1D5, AP1S1, SLC7A11, SEC61B,
NFKBIE, PI4K2B, ECE1, UGCG, CTD-2331H12.5, ERCC1, IRX4, ANO4, TMEM158, EN2, KPTN, AKR1A1, RP11-168A11.4, DYNC2I2, RP11-141C7.3, YKT6, CDK4, POLD2, RP11-215D10.1, RP11-489C13.1, GS1-304P7.1, DUSP15, DTYMK, ACOT7, CHCT1,
SYMPK, BID, THOP1, NUF2, AC004980.8, EPHB2, RPL39P38, CARD11, SNRPB, ATP5MC1P1, PLXNA2, PDAP1, C9orf43, GARS1, VNN1, MT1H, RP11-554D14.4, IFI27L2, DKK1, HLA-DMA, SPOCD1, DPP3, MRPL4, DOHH, SMN2,
DUSP4, PLAC8L1, TAF9, RP11-132J14.3, NFATC2IP, PPM1J, PPIH, FBXO46, RPS24, ELAVL1, ZNF185, HTR1D, MED25, LMNB2, GRIA4, C19orf81, UQCRH, SACK1D, CCNE1, GGT4P, IL18, BNIP1, PCNA, ENG, PKN1

Transcription factor: ISL2 (ISL LIM homeobox 2)
